Gene set: TRIMIPRAMINE
Species: Homo sapiens
Database: Harmonizome dataset DGIdb Drug Targets 2026
Description: A dibenzoazepine that is 10,11-dihydro-5H-dibenzo[b,f]azepine substituted by a 3-(dimethylamino)-2-methylpropyl group at the nitrogen atom. It is used as an antidepressant. (Chemical Entities of Biological Interest Ontology, CHEBI_9738)
Link: https://dgidb.org/results?searchType=drug&searchTerms=TRIMIPRAMINE
Set type: drug
Association: protein-drug associations by data aggregation and curation
Measurement: association by data aggregation

Genes (8):
- SLC6A2 (solute carrier family 6 member 2)
- SLC6A4 (solute carrier family 6 member 4)
- SLC6A3 (solute carrier family 6 member 3)
- CYP2D6 (cytochrome P450 family 2 subfamily D member 6 (gene/pseudogene))
- CYP2C19 (cytochrome P450 family 2 subfamily C member 19)
- DRD1 (dopamine receptor D1)
- CBX1 (chromobox 1)
- CYP2C9 (cytochrome P450 family 2 subfamily C member 9)
